# MYRF (myelin regulatory factor)

Organism: Homo sapiens
Source: ChEA3 tissue library, upper GI
Content: genes co-expressed with the factor in samples of this tissue

Co-expressed genes (300):
RP11-40A7.2, DGKD, TMPRSS2, B4GALNT3, ITPR3, MLPH, PLXNB2, SIDT2, DUOX2, CAPN13, ABCC3, GATA4, CBLIF, RALGAPA2, PNPLA7, SRRM2, PGA4, UNC5CL, RP11-430H12.2, RP11-49K24.9, PIK3C2G, RCC2P6, ARHGEF28, MUCL3, PRDM16,
ATP4A, CAPN8, ESRRG, FER1L4, INF2, YBX1P7, CLDN18, EEIG1, SHROOM3, VILL, RNF213, AKR7A3, OSBPL7, CA9, LRIG1, PGA5, ABHD2, YBX1P4, EPS8L3, ATP6V1G1P4, RPL17P17, TMEM63A, MST1R, ABCC5, CTSE,
HID1, VSIG2, NBEAL2, SLC60A1, PGA3, RP4-593M8.1, SLC26A9, RAP1GAP2, BHLHA15, TCF3P1, ARSDP1, DAZ2, TRIM50, GPRC5C, SETP10, COX5BP3, PHB1P6, MECOM, XYLT2, RP11-57K17.1, FAM20A, RP11-400G3.5, RAB11FIP1P1, FAM107B, VSIG1,
RP11-382D8.3, RP11-627K11.3, ERGIC1, QSOX1, GBA2, RPS27P16, SDCBPP1, FEZF2, TBC1D8, NANOGP7, C1QL3, HIP1R, KIF13B, CFL1P3, MUC5AC, LENG8, EGLN1P1, ATP4B, YBX1P8, AMMECR1LP1, SEL1L3, AC121251.1, TC2N, NTN4, ACADVL,
DNM2, BNIP3P8, PI4KA, SLC44A4, MLLT6, SLC12A7, FGD4, GATA6, AC130360.7, RP11-351O1.4, GGT3P, KCNA10, ASPH, FMO5, PGAM1P7, RGL3, RP11-320P11.1, GS1-165B14.2, CFB, SF3A3P1, SLC26A6, UBR4, KCNQ1, UBE2U, DUSP4,
TAS2R5, HIPK2, DOCK5, CARNS1, SRCAP, MGAT4B, AC006116.27, TNRC18P1, TRAK1, NDFIP1P1, ACER2, PSCA, HNRNPA1P49, SMG1P3, RP11-974F13.5, ERN2, RP4-814D15.1, EIF4EBP1P1, PHB1P5, ELAPOR1, PTPRH, RP11-757F18.3, RP11-351O2.2, TCIRG1, RP11-48O20.5,
LRP5, MARK3P1, KRT18P15, AL049758.2, RP11-797H7.1, SPATA13, MUC6, NDUFA3P1, RFLNA, CDCA4P4, KRT89P, CCKAR, EPN1, RP11-656G20.1, RP11-576C2.1, RP11-472I20.6, MUC1, SNRPCP19, FOXA3, MGRN1, FOXP4, ADH1C, ACACB, FA2H, POU5F1P4,
RNF133, RP5-1049G16.4, HNRNPA3P15, ATP8B1, WDR6, CA15P1, LRRN4, HMGCS2, TMEM259, RIMKLBP1, RP4-635A23.3, MYO5C, RP4-809F4.1, PRDX3P4, ADAM9, CAPN9, TSPAN15, EZR, CYP2AB1P, RPL7L1P2, ARFGEF3, RP1-224A6.8, CAP2P1, RP3-522J7.5, AZGP1P1,
IGFALS, DUOXA2, RP11-1212A22.1, TFF2, SMG1P5, CHGA, DCAF12L1, RP11-629O1.3, C3orf52, IGHV5-78, RP1-182O16.2, CYP2S1, COQ8A, BIRC3, RP11-407N17.3, FARP1, AC144838.2, RP11-17E4.1, CHAD, CSNK1G2P1, SLC9A2, CDC42BPB, RP11-484D2.3, CABIN1, SLC9A1,
MTRNR2L2, RP11-20I23.1, COBLL1, BNIP3P25, AC003989.4, BRCC3P1, SAPCD2P3, RP11-435I10.5, RP11-167P22.4, AC234582.1, EFCAB14, CEMIP2, SLC4A4, PLEKHG7, SULT1C2, NPIPB5, AC004980.10, FOXD4L6, SCNN1A, STPG3, HMGB3P32, STMN1P1, SQSTM1, FER1L6, SLC41A2,
RP11-177N22.2, PIK3C2B, KCTD10P1, GOLM1, GCN1, LYZ, KMT2D, KRT18P63, KNOP1P2, ST6GALNAC1, AKR1C3, HERC1, MAN2C1, KCNN4, CTD-2302E22.5, MMP15, SGK2, DNAJB3P, SIK2, RP11-504G3.4, OR7A19P, TSPAN8, SNX18P9, IL17REL, GLUL,
RP11-379K17.9, RP11-182I10.2, CTD-2275D10.2, PLA2G2E, ENTREP1, DAPK1, GAK, RP11-506H20.2, RP11-451F14.1, STAT6, MTRNR2L10, FERP1, SLCO2A1, AC108059.4, SGSM3, SSXP10, RP11-533K9.3, RP11-255E6.5, MTND4P14, ARHGEF11, CTB-152G17.4, RP3-355L5.3, PVR, BAIAP2L1, H2AZP1
